# granzyme-mediated apoptotic signaling pathway

Organism: Mus musculus
Source: Gene Ontology annotations
Aspect: biological process
Evidence codes: IEA electronic annotation; ISO sequence orthology; ISS sequence or structural similarity

The series of molecular signals induced by granzymes which triggers the apoptotic death of a cell. The pathway starts with reception of a granzyme signal, and ends when the execution phase of apoptosis is triggered. Granzymes are serine proteases that are secreted by cytotoxic T cells and natural killer cells to induce apoptosis in target cells.

Genes annotated directly (1):
- Ube4b (ubiquitination factor E4B): involved in, ISS; IEA; ISO

Identifier: GO:0008626
Parent terms: is a apoptotic signaling pathway; is a granzyme-mediated programmed cell death signaling pathway
